Organism: Homo sapiens
Source: Harmonizome dataset Rummagene Transcription Factor Associations 2026
Set type: transcription factor
Association: gene-transcription factor associations from automated text-mining of biomedical literature
Measurement: association by text-mining

Genes (25):
- AK9 (adenylate kinase 9)
- AKR1C1 (aldo-keto reductase family 1 member C1)
- BRSK2 (BR serine/threonine kinase 2)
- CAPN6 (calpain 6)
- CASC3 (CASC3 exon junction complex subunit)
- CCDC181 (coiled-coil domain containing 181)
- CCN6 (cellular communication network factor 6)
- CLDN6 (claudin 6)
- COL3A1 (collagen type III alpha 1 chain)
- DACT1 (dishevelled binding antagonist of beta catenin 1)
- FERRY3 (FERRY endosomal RAB5 effector complex subunit 3)
- FGFRL1 (fibroblast growth factor receptor like 1)
- FIG4 (FIG4 phosphoinositide 5-phosphatase)
- GAREM2 (GRB2 associated regulator of MAPK1 subtype 2)
- GPBAR1 (G protein-coupled bile acid receptor 1)
- HNMT (histamine N-methyltransferase)
- MTMR4 (myotubularin related protein 4)
- MVD (mevalonate diphosphate decarboxylase)
- RSBN1 (round spermatid basic protein 1)
- SPTBN4 (spectrin beta, non-erythrocytic 4)
- SSC4D (scavenger receptor cysteine rich family member with 4 domains)
- STYX (serine/threonine/tyrosine interacting protein)
- TREM2 (triggering receptor expressed on myeloid cells 2)
- TRIM41 (tripartite motif containing 41)
- ZNF426 (zinc finger protein 426)

Gene set: PMC7616986-EMS181817-supplement-Supplemenatry_tables.pdf-325-MYCL_MYCL
Study: PMC7616986
